# GO0043457 regulation of cellular respiration

Organism: Mus musculus
Source: miEAA, miRWalk GO mature

microRNAs (1):
- mmu-miR-362-5p
